GO term: small ribosomal subunit
Species: Danio rerio
Database: Gene Ontology annotations
Description: The smaller of the two subunits of a ribosome.
Identifier: GO:0015935
Synonyms: ribosomal small subunit
Parent terms: is a ribosomal subunit
Child terms with annotated genes: organellar small ribosomal subunit (10); cytosolic small ribosomal subunit (10)
Aspect: cellular component
Evidence codes: IBA biological aspect of ancestor; IEA electronic annotation

Genes annotated directly (3):
- mrps12 (mitochondrial ribosomal protein S12): part of, IEA
- rpsa (ribosomal protein SA): part of, IEA
- rps18 (ribosomal protein S18): part of, IBA

Further genes annotated to more specific terms (18):
- mrps31 (mitochondrial ribosomal protein S31)
- mrps26 (mitochondrial ribosomal protein S26)
- rps28 (ribosomal protein S28)
- rps3a (ribosomal protein S3A)
- mrps35 (mitochondrial ribosomal protein S35)
- mrps7 (mitochondrial ribosomal protein S7)
- rps4x (ribosomal protein S4 X-linked)
- mrps34 (mitochondrial ribosomal protein S34)
- faub (FAU ubiquitin like and ribosomal protein S30 fusion b)
- mrps24 (mitochondrial ribosomal protein S24)
- rps21 (ribosomal protein S21)
- mrps10 (mitochondrial ribosomal protein S10)
- rps8a (ribosomal protein S8a)
- mrps18a (mitochondrial ribosomal protein S18A)
- rps25 (ribosomal protein S25)
- rps7 (ribosomal protein S7)
- mrps15 (mitochondrial ribosomal protein S15)
- rps15a (ribosomal protein S15a)
